Acanthoscurria natalensis: curated Gene Ontology annotations
Source: UniProt-GOA
Evidence codes: EXP inferred from experiment; IDA direct assay

regulation of membrane depolarization (biological process, GO:0003254)
- B3A0P0 (Mu-theraphotoxin-An1a): involved in, IDA PMID:23651762

extracellular region (cellular component, GO:0005576)
- B3A0P0: located in, EXP PMID:23651762
